cellular response to nitric oxide
Homo sapiens, Gene Ontology annotations

Any process that results in a change in state or activity of a cell (in terms of movement, secretion, enzyme production, gene expression, etc.) as a result of a nitric oxide stimulus.

Identifier: GO:0071732
Parent terms: is a response to nitric oxide; is a cellular response to oxygen-containing compound; is a cellular response to reactive nitrogen species
Aspect: biological process
Evidence codes: IDA direct assay; IEA electronic annotation; ISS sequence or structural similarity; TAS traceable author statement

Genes annotated directly (8):
- AQP1 (aquaporin 1 (Colton blood group)): involved in, IDA PMID:14561230
- CDK2 (cyclin dependent kinase 2): involved in, TAS PMID:20079829
- DPEP1 (dipeptidase 1): involved in, ISS
- FOXO1 (forkhead box O1): involved in, ISS; IEA
- GUCY1B1 (guanylate cyclase 1 soluble subunit beta 1): involved in, ISS
- KCNC2 (potassium voltage-gated channel subfamily C member 2): involved in, ISS; IEA
- MMP3 (matrix metallopeptidase 3): involved in, TAS PMID:15863497
- MTR (5-methyltetrahydrofolate-homocysteine methyltransferase): involved in, ISS; IEA

Genes annotated directly: involved in, IEA (8):
RASD1 PTPN1 ATP5F1A AIFM1 CFLAR CRK CCNA2 HNRNPD
